Organism: Homo sapiens
Source: ChEA3 tissue library, muscle
Content: genes co-expressed with the factor in samples of this tissue

Co-expressed genes (300):
HOXB9 CDX2 URAD LIN28A TLX1 PAX2 DNMT3B HMX1 CELSR3 PRAC2 LIN28B GFRA3 HOXA1 NUDT10 SULT4A1 SLC39A2 HOXD11 HNRNPA1 C18orf54 EFNA2 KCNQ2 SLC7A3 NUAK2 ZIC3 TUBB2B
MCHR1 CDCA7 REN KIF5C KCNK5 TVP23C-CDRT4 SALL4 FAM163B THOC3 HOXB6 PLAC1 HOXD12 CENPH AGBL5 IGDCC3 RAC3 NR0B1 SNRPA SELENOV CDT1 LIMD2 PRAC1 ACTG1 ENTREP2 TLE3
SPIN4 BLMH SEPTIN6 CDK1 DSG2 TEX13B MIS18A MAD2L2 DLL3 SP6 SMARCD1 PAICS POLD1 KHDRBS1 EVX1 SP9 FOXA3 CBX2 TOMM20 RMI2 ENTPD3 TTLL4 GPR20 ZDHHC22 MELK
PTBP1 CHTF18 RAD54L TCOF1 FBL RNASEH2A HOXD10 HSP90B1 TP53 TIMELESS PDZD4 PRR35 SEPTIN3 NRM FANCG JPT2 EVX2 NUDT11 TYMS ATF3 CTBP2 CDCA5 LMX1B MAD2L1 NHLH2
DLX5 COL26A1 SSRP1 TOP1MT WDR86 RAD51 UNC5C RUMY2 NCAPG2 AURKB SH3BP1 PHF21B ATP12A ARHGAP19 RRP1B GALNT8 RSPO4 MSANTD3-TMEFF1 FERD3L ABCA4 FREM1 HOXD13 LIG1 FAM89A CBX1
JAKMIP1 CEP72 RPRM HTR1E FANCA KIF26A NT5DC2 GULP1 RPL7A FANCI PABPC1L2B PACC1 RAD54B GNG8 RFC2 SNRPB CDC7 APBA2 DLK2 SULT1C4 SAE1 NR5A1 BNIP3P9 DEPDC1B KDR
CDC6 RUMY4 HIC2 PHGDH MCM2 CDC25C FSCN1 RPL29P19 TRAFD1 RCC2 BIRC5 ESPL1 DLG4 RFC3 SMARCB1 RPL4 SV2A LRRC75B SALL3 PKMYT1 KIF2C NEMP1 IGLON5 ZWINT WDHD1
ANP32B PRIM1 EIF2S3 BLM ZIC2 CDH24 BTG3 RAD51AP1 MYBL2 TIAM1 CLPSL2 TICRR PLK1 POC1A ELOVL2 IL2RB MCM6 MCM10 NLE1 PELI1 SUPT16H LBR RP11-423H2.1 FIGNL2 ASIC2
CCNB2 EME1 IGF2BP1 NCAPH NUF2 RECQL4 DTL LINGO1 FBXO5 DSC2 OLIG2 XRCC6 CCT8 SINHCAF HDAC2 HMGN1 TEDC2 HNRNPC PRMT2IP RPS2 PTGES3 CENPU HDAC1 EPOP ARL6IP6
GGT1 EXO1 ELAVL1 MCM4 TBX4 CDC45 CHEK1 BEND4 GBX2 UNC5A ORC1 C20orf96 CCT4 PSRC1 KHSRP ASF1B LMNB1 CNIH2 TSPAN6 MSH2 RUMY1 GINS1 CENPW KIF11 ZWILCH
NEIL3 LTB TRIP13 RRM2 KIFC1 PKN3 ALX1 RFC4 RPL18 MDK NEK2 RPL14 LAMC3 PRPF19 NUSAP1 TMSB15A IQGAP3 SMARCC1 NUP205 GINS2 MND1 KDM1A FOXP4 GMPS ARSL
PRC1 GTSE1 CENPM RPSA KIF4A AP2B1 DUSP9 TMEFF1 ILF2 CDC25A RPS7 HOXB13 ADRA2C RPS4X ZIC5 GAD1 NIPSNAP1 PRKCSH HNRNPA3 CDK2 TROAP RBM11 ECEL1P1 HASPIN ARL6IP1

Transcription factor: HOXB8 (homeobox B8)
